RBBP4 (RB binding protein 4, chromatin remodeling factor) (part 2 of 5)
Homo sapiens, GTRD 20.06

Method: at least one ChIP-seq meta-cluster of the factor in the promoter, -1000 to +100 bp from the transcription start site

Bound genes, continued:
MRPL53, ZNF385C, TRIM59, FCRLA, PKMYT1, GJB6, SNORA21, CGREF1, H3C1, FOXC2, PSCA, ENSG00000251204, RPS10-NUDT3, THAP10, NBPF15, RBPMS2, SUPT20H, KHK, ALG13, ENSG00000283186, TIMM17A, LOC124902769, PAQR9-AS1, ZCCHC10, PIEZO2,
HFM1, PLA2G4C, NFE2L1, LOC100506235, AC243967.3, ENSG00000259664, KCNK2, NUAK1, ENSG00000261459, LINC00629, ENKD1, BRF2, PKD1, FAM161A, BTNL12P, WDR35-DT, SRSF9, COQ7, ENSG00000260209, CXXC1, MAGOH-DT, NHERF2, ENSG00000226853, AC087388.1, USF3,
CHKB, PTDSS2, MAPK8IP1, AC090527.3, AC004803.1, HNRNPD, CARS1, HNRNPH1, SCARB2, ASXL3, CDK9, TTLL6, KIF5C, ATP5IF1, LRRC37A11P, KCNF1, INSIG2, RPA1, LINC03011, SLC61A1, EXOSC10, KRABD3, STAT5B, TRGV1, CEACAM16-AS1,
UGGT1, SPIRE2, TMCC3, PDCD5, USP25, CCDC6, ENSG00000267314, ENSG00000242849, LARP4, NICN1, ZNF484, POLD2, C12orf43, MIEF1, EIF4A1, GFOD2, WIPI1, ATP6V1F, ENSG00000259784, WDR89, ENSG00000261227, SLC27A1, FGL2, ENSG00000196295, DUS2,
TSSK3, SPATC1L, TSPAN9-IT1, NCR1, GIT2, NFYC, ENSG00000276109, DLG4, SORT1, CCDC9B, POLDIP3, FAU, DPH5-DT, SHKBP1, JKAMP, LOC124900333, ENSG00000274322, IGKV6D-41, IQCE, IMMT, UBXN2A, PCDHGB1, HSPB8, RRAS2, POLR2K,
CDK17, DVL2, ZNF596, UGCG, HDAC8, ENSG00000273654, RPS6KA6, HEATR1, TSKU-AS1, KIAA0586, RPL29, XIRP2, PGPEP1, SHBG, DHX34, SAMD15, MBTD1, ENSG00000200895, PFKL, LINC01613, ENSG00000229582, SRSF8, ZNF35, MCPH1-DT, SYP,
ENSG00000233058, AC091212.1, GCLC, DDIT4-AS1, GGT1, CCDC169-SOHLH2, AC211476.2, PSMD11, ENSG00000259424, ZNF687, LOC100271832, KCNC3, AC099524.1, PPAN-P2RY11, ALG8, AC005393.1, NQO2, BX284668.6, GPR21, NXPH3, SHANK1, DENND1B, GGT7, MIPEPP3, AJ003147.2,
PAXIP1, RHPN1-AS1, APOL2, LINC00682, CAPRIN2, RNPEP, SNORD95, TENM4, ZNF704, ENSG00000186184, SERAC1, RPS24, NUP58, DIS3L-AS1, TNFRSF8, ENSG00000255198, DPP9, HTD2, CAV2-DT, MEOX1, ZBTB37, LINC01895, FOXP1, ATL2, AC124067.1,
AL133551.1, PTPN4, TTC33, DCUN1D5, MIR4515, SUPT7L, CSF3, NOTCH1, ARHGAP6, ZFP1, GNAI2, GPKOW, MYO1C, ENSG00000230910, METAP1D, HTR7, RNFT2, EXOSC5, GLTP, THOC1, SRP14, CAPRIN1, SNX3, NCOA3, FBXO3,
BMAL2, RNASEH1-DT, BDH1, MIMT1, NAA16, RPL34-DT, FMN1, GUSB, PLXNA2, BCL2L12, SEZ6L, GRIN3B, MFHAS1, GRM1, SLC12A5-AS1, DUSP11, FAM174A-DT, AC112220.2, DNPEP, MOSPD1, SENP5, PGF, INSIG1, ANKS1A, AC024060.1,
GPATCH8, ENSG00000264881, NIPA1, FIP1L1, DNTTIP1, ENSG00000272617, CCDC106, CALCRL, AGO3, L3MBTL2, NFKB2, RDUR, SLC66A3, SOCS2, MED12, ATP8B2, RNASE11-AS1, AP001437.1, AC008060.2, SAC3D1, TOP3B, GPI, LOC105377134, BOC, TLCD4-RWDD3,
NETO2, SH3TC2-DT, ALKBH1, KCTD11, KYAT1, LINC02846, ALDH4A1, ENSG00000224032, ZNF542P, ENSG00000214347, MRPS33, PGM5P2, PELO-AS1, ENSG00000187952, RTN2, NCBP2, ZNF473, GMNN, RIOK3, FBXL18, LAMA1, P4HB, EMC1-AS1, AC073525.1, FASTKD4,
ZSCAN9, SPATA6, SIRT4, ZNF415, ERAL1, LINC03009, MICB, AL022323.2, ENSG00000226067, ASS1, GREB1L, DNAI3, ZNF571, ENSG00000232200, PDXDC1, GTF3C5, RARG, TGIF2, SPEN, HDAC1, GFUS, MORF4L2, HEXIM2-AS2, ENSG00000259984, MRPS11,
TMEM230, SLC25A19, ERCC6L2, LINC01778, ARID4B, RN7SKP80, S100A2, ST3GAL3, A2M-AS1, UBAP1, ENSG00000250264, LNCMB1, NAA60, ENSG00000272205, RNU6-176P, SEC62, PER2, JAK1, SVEP1, CHKB-CPT1B, DERA, GEM, GPR161, AC092143.2, SLC43A1,
TMC7, PLEKHA2, SERPINE2, WIPF1, FAM171B, POU2F1, ENSG00000272081, ZNRF2, METAP1, AC090844.2, GORASP1, TPP1, ENSG00000267532, RFX5, HMMR, AC073046.1, TP53I11, GLUD1, ENSG00000233672, AXL, C1orf220, ZFP64, BEX3, STAG3L5P, PPARD,
CTH, HIKESHI, SETBP1-DT, ANKRD10, ZFHX2, ZNF668, TAB1, RTN4, ATP6V0B, CLASRP, PFDN1, N4BP2L2, AC108488.1, WDR83, DDX55, PTPRS, CLDN1, MIS18A, SNX4, TCAF1, PAK4, AC022113.1, AC012368.1, AC013565.3, FAM111B,
TMEM198B, LOC730668, Z99774.1, RNA5SP146, AC112236.2, OGDHL, ZNF195, MIR4453HG, ENSG00000280331, RRM2B, PPP5D1P, ALG12, ZBTB1, AC015802.4, ZNF382, CTDSP2, FSCN1, AC011815.2, HMBOX1, XPO6, NKX3-2, ANTXR1, TCERG1, SMPD3, GREP1,
ENSG00000249216, ENSG00000168630, ENSG00000280046, EEPD1, GPR6, TTC39C, PDGFA-DT, PGD, EZH1, WARS1, AC084018.2, ADAMTS3, MB, MT-ATP8, PABPC1L, BKGD, TMBIM4, GNPDA2, ALLC, CCDC7, ZFAS1, BX323046.1, LY6K, AC002456.1, C11orf58,
CCNI, VPS37A, NR4A1, LRFN3, ENSG00000159239, EXTL1, ZNF740, NUDCD3, PI4KA, AC087392.5, DDHD2, UAP1L1, SLC9B1, ASMER1, TMEM101, AL020997.2, AC011468.5, CHKB-DT, MIR1587, MPPE1, AL139099.4, LINC01914, EPHB6, MUS81, GNA13,
MRPL9, RUNX2, SUPT5H, PTGES3, ELL3, SIRT5, DCTN2, CDC20-DT, PDZD8, UQCC1, POU2AF1, SATB2, ENSG00000279946, ANO10, AC078929.1, ENSG00000257668, ENSG00000260093, AL096828.3, FOXC1, ZNF136, PREPL, KIF20B, CLMP, ASB1, TYW2,
RBAK, HEMK2, GRB2, HECW2, TMEM74, CLPX, MTRES1, AL109614.1, HADHA, FAM240B, CCDC3, RPL36A, ARMCX1, RPH3AL, FGF11, SNX32, NAGPA, CNIH1, CREB3L2-AS1, KCTD13, CDH13, COG8, MRPL28, TBX3, AMPD2,
DDX46, ENSG00000271857, MMP24, CD72, SLC22A5, FBRS, STAB1, AC074194.1, ZNF140, PCP4, RTL10, ZNF423, ENSG00000229291, YPEL5, PDE7B, ENSG00000267629, TBCCD1, ACTB, ZNF804B, PCBP2, SPX, SMCHD1, RPL23AP79, ZDHHC15, NBPF11,
MDM2, COX7A2, PUM1, NSD2, ESYT1, ASAH1, LINC01252, COMMD9, ENSG00000228958, PRICKLE2-AS3, C8orf33, LOC105374971, ZNF486, WDR4, C2orf76, NKRF, ENSG00000233891, DPH6, DTX3, INTS2, NPW, MME, PDP1, DHX37, DES,
FUZ, ZNF582-DT, MDM4, CFL1, NEBL, TMEM161B-DT, ZNF230-DT, MGP, NFATC4, TP73, LINC01210, GPSM3, MARCHF6, DCAF17, DCP1A, ARHGAP32, FNDC5, MT-CYB, CCDC92B, ENSG00000258982, TTC19, GMDS, CDAN1, GRIN2C, ZNF491,
UBA6-DT, ZNF485, RAD21-AS1, ATP5MK, ANKFY1, RNF166, UPF3A, RN7SL79P, AC091062.1, URB2, ENSG00000282381, PUS10, NUP214, ENSG00000279329, PPA2, AFG3L1P, DLG1, AP1G2, CRTC3, GNG2, ACTR2, PRMT5, CISH, NRIP2, PITPNM1,
GTF2H4, AKR1D1, ZNF570, EML5, CDK18, CALR, LMCD1, EXOC4, LAMA4, RORA-AS1, GSDME, SMG5, SNX10-AS1, RFX2, LMX1B-DT, METTL25B, RPL17P39, CHRNA5, CDC45, SNORD15A, LOC124904695, CFAP73, PGAP6, ITPK1, DNAJC28,
VAMP7, LINC03100, TRAM2-AS1, PPP3CC, ENPP1, Telomerase-vert, ENSG00000237879, IFT20, ACP1, BORCS7, AC064836.3, LRRC8C-DT, GLI2, FMNL3, ENSG00000234819, AL157392.4, IP6K1, TUBB4B, ZNF598, TJP3, WDR55, STOX1, MCM4, PGLS, EXD2,
ZNF263, HDAC9, MFAP1, ENSG00000261002, R3HDM2, PPP1R9A-AS1, MED23, MLNR, METTL16, DNAJC18, SLC25A44, SNHG19, STAT1, PRKAR1A, C4orf54, LOC105370103, TEN1-CDK3, ENSG00000244627, PTPRN, IFITM3, EZH2, MIR4522, LOC124900193, MIR2114, CNPY1,
NMT2, PURA, SMC2, DYRK4, MREG, PPP2R1A, ABTB2, ERMP1, RCC1, FABP3, ENSG00000145979, HJURP, LOC101929609, MSH3, AL031186.1, ENSG00000111780, GPRC5B, ANKRD20A5P, CHST15, CSRNP2, ARID5B, TMEM191A, BZW1-AS1, IGF1, ZNF43,
POR, UBLCP1, KLHDC10, TRIM7, C6orf120, LIG4, MIR298, CCN2, OPRL1, PBX2, ACTR1B, C11orf65, AC118553.1, CHST9, ENSG00000248275, BCS1L, SCAF1, ENSG00000239569, SFT2D3, TET3, MIA2, ANKRA2, PRKRA, ENSG00000230604, GNG10,
ENSG00000270775, MT-TF, STING1, TP53BP1, ENSG00000255292, DDX39A, CHST2, NOL12, SH3BP5-AS1, ALCAM, MIR3914-1, ENSG00000261719, NACAD, INPP5A, H4C8, SLC41A3-AS1, SEC24C, ENSG00000203321, SBF2-AS1, CLOCK, MGME1, SPART, DRC8, CNOT7, ZNF432,
CCDC126, C10orf143, TOR4A, LINC02139, FBXL5, IBTK, MAP3K9-DT, SMG7-AS1, ENSG00000249249, FRY, MIMS1, SNX16, ENSG00000224888, TMA7, LRATD2, CLK2, GUCD1, HP1BP3, ENSG00000271853, RBM3, VCL, ENSG00000262304, EMG1-1, LOC105369167, ENSG00000231304,
ENTREP2, ERI2, DGKA, COA6-AS1, ENSG00000272969, ROBO4, PJA2, COPB2-DT, PGS1, SLC25A48, MIR4470, RASSF3, ENSG00000273179, ZFP91, MTRF1, KDM4B, C1QTNF6, ENSG00000226478, LINC02870, ZNF565, ZNF100, LINC01278, DNAJC3-DT, SFXN3, EDC4,
TAF1A, PSMD1, SPHK1, ENSG00000269014, ENSG00000266950, BOK, CYP24A1, RTKN2, CORO2A, SMKR1, MAP7D1, CCDC150, PCDH9, USF2, ZNF853, NBPF25P, INO80C, ALAD, DPY19L2P3, LINC01089, TMEM70, LOC102606466, AL137802.2, ZER1, FOXA3,
KDELR1, CERS5, DICER1-AS1, SEL1L3, TUBG1, ENSG00000149557, GLIS3, FRS3, PHYH, MSANTD2, TLL2, TADA2A, ENSG00000203497, KANSL1L, PLXDC1, RPL27, LINC01104, DCAF13, EML3, SEC61B, RRS1, SLC60A2-DT, P3H3, RPL3L, FASN,
ENSG00000256950, ENSG00000267905, RBM12B-DT, HTR7P1, AC067750.1, OSGIN2, RNVU1-14, C3P1, VTI1B, WDFY2, ENSG00000261575, MRPL34, BOD1, POLR2F, JARID2, ABTB3, ADAM17, MAPKAPK5-AS1, ENY2, ABHD2, SUGP1, DCTN5, AC133552.5, GPR173, FYN,
HLX, UTP15, PRRC2B, EEF1AKMT3, POU3F3, TBC1D9, EXTL3-AS1, PDXDC2P, ENSG00000253582, RAB30, BMPR2, CHD1L, BSCL2, IRAK1BP1, PPP3R1, PAPOLG, ADGRF5, VAMP2, RPPH1, ETV1, DOCK4, MRPS16, CRTC1, ENSG00000235944, MCC,
RWDD2A, PTPRM, RHOQ, PSMG3, MMADHC, EFEMP2, FAM222B, SNHG11, METTL4, FXYD6, NQO1, ORMDL2, PIK3CD-AS2, LRPPRC, BAP1, PDPR2P, ENTPD3-AS1, ATP6AP1, ZFAND3, ENSG00000269307, AC007036.3, CCDC117, CCDC107, SPAG16, AHCYL2,
LTBP1, SLC25A17, ENSG00000233975, BEND3, JMY, LOC105369187, ENSG00000235214, CHN2, RAG1, EDN3, BAALC, CPNE1, NUP43, TBXT, AC067930.1, AGO2, ARL6IP5, NDUFV1-DT, RN7SL657P, ACIN1, LOC105378482, UBE2I, AP003068.1, AQP3, RNU4-47P,
ZNF488, HSPA1L, CEP85, ESCO2, AC017083.1, VMO1, MED27, ZNF268, CRIPT, KBTBD6, RARA, RFESD, ARF1, PALM2, HOXA1, COQ10B, GSE1, CYP2R1, MAP2K2, HPDL, ENSG00000226965, ZNF658, TM6SF2, CEP170, ENSG00000283196,
GINS1, SNX29, OSBPL10, NENF, SLC30A9, TOB1-AS1, MGAT5, ENSG00000254979, LINC02052, ARTN, KLHL41, PPP1R9A, UBA5, USF1, FGF13-AS1, RPL13P5, KRIT1, NDEL1, SRSF4, SKA3, SPEN-AS1, LONP2, RNF8, NFATC3, ZRANB3,
ENSG00000279164, ZNF490, ENSG00000227543, LOC105370921, AL645608.1, RPS26, RNF114, MIR9500, TNFAIP3, TMEM132A, ENSG00000216378, PSMC1, DUSP10, EDNRA, AC137590.2, PDE1B, KC877392.1, LUC7L3, SLC2A9, STT3A-AS1, ENSG00000260101, PMS2P3, GLCCI1, FECH, GBP5,
MYCN, LYPD5, GID8, UXT, SPDYA, FNIP1, ENSG00000230212, BRD2, DDX41, LOC105375635, GINM1, HSPB6, CEP15, AC025370.1, ENSG00000225880, TMEM179B, ENSG00000233313, YY1AP1, NDUFAF3, AC090360.1, ABHD10, ELOF1, RAB14, GUF1, RN7SL736P,
LOC101928053, LOC124902108, INTS15, ASNS, TAPT1, ZNF536, GOLGA3, HSPE1, MLLT6, NTRK1, KDM3A, NT5C2, PAM, CRAMP1, LOC124902280, CD24, BMERB1, NR1H3, TOR2A, SPMIP4, LMX1B, ENSG00000259700, ENSG00000283619, LGALS4, ACVR2B-AS1,
HIVEP2, KAT6B, TMEM69, EXOG, ENSG00000228782, ENSG00000248092, STON2, ITLN2, TXNL4A, PHF7, FAM50B, SEPTIN10, EPB41L2, LAMP2, ENSG00000231991, ATP6V0E2, PHLDA1-AS1, AL365181.4, LOC401703, CEACAM1, GALNT4, MCM8, MED8, USP40, BMS1P4-AGAP5,
OSGEPL1-AS1, AGK, RPL31, PPP1R21, ENSG00000235924, TMEM71, ENSG00000246250, LAS1L, AFG2B, ENSG00000206120, TNKS, ADAM10, MACIR, RDM1P5, GDE1, ENSG00000132204, RPS6KA4, ENSG00000233246, ENSG00000259788, CPEB4, COMMD6, POPDC1-AS1, CBX8, PKP4, ANKRD27,
AL049796.1, FASTK, LOC105371789, MPP7, TMEM102, NOP53, TRIM72, TBC1D32, CRAT, TM2D3, RBM27, MTHFD1L, LRRC58, RPL36AL, ENSG00000228274, SNORD84, ZNF165, CINP, ENSG00000283142, CATSPERG, CEP76, RAD21, NAPG, UBR3, ENSG00000280132,
ERBIN, KPNA2, GTPBP2, MELK, ARK2N, PNO1, RALGAPA2, LTBP4, FHOD3, AC011815.1, ENSG00000235408, ZMIZ2, EFHC1, PHAX, MYDGF, KDM2B, STX7, AC004839.2, RDH5, ENSG00000265342, ZNF713, GDF5, SCAMP5, SLC9A3-OT1, GAB2,
CDC20B, CYP39A1, LINC00877, ZNF768, FOXA1, AC134772.1, MIR4696, ID2, PPIL6, MIR206, PIGO-AS1, ENSG00000256632, KRTAP9-1, KLF7, VPS16, AEBP2, ABI3, ENSG00000243993, C1QTNF2, COX8A, PLAT, TRIM26, DNAJC3, RLIG1, RAVER1,
PKNOX1, NUDT16, ENSG00000223725, ENSG00000180803, AC104777.1, ZNF587, MRPL21, ITGB5, ZNF318, RNF227, CISD3, BABAM2, TGFB1, RGS6, ENSG00000225240, MAPRE1, CCDC157, R3HDM4, TSHZ1, ATP7A, CACNA1A, PRDX4, NAA38, UFL1, BIK,
ATP5MF, LINC01849, CWF19L2, VPS4B, TTC32, RPS2P46, CFAP69, PCDHB8, SNRNP27, ENSG00000228350, ARHGAP17, CA10, PPRC1, CTSD, AL354919.2, RNU6-369P, F2R, ENSG00000249599, EIPR1, ARRDC1, ASF1A, IQCH, ASPHD2, UNC5B, EZR,
TRAPPC12, POLA1, GALK1, CLCN6, FABP5P5, ENSG00000282682, UBAC2, NUDT9, SNRNP40, AC100778.3, SLC22A23, SYT7, UBXN7, ENSG00000203546, LOC100996660, ABCA3, RAB22A, LINC01923, PHETA1, DOK1, MLF1, STK16, C1orf167, ASTN2, ENSG00000268643,
MED13, MAP2K5-DT, ANKMY1, ENSG00000260493, POLD1, ENSG00000260007, ADAT3, CCDC136, CAPS2, ENSG00000273062, ENSG00000171570, CHMP4B, WHRN, MARK4, PSMD13, ENSG00000236054, SAE1, TNFAIP1, KLHL27, LINC01625, ENSG00000232096, GSTA4, IL6, OLFM3, SYNJ2,
MOCS1, FAM20B, MRPL52, ENSG00000253234, NTAN1P3, ELMO1, AAMDC, SNRPA, OAZ1, ARAF, SLCO3A1, ENSG00000271888, ENSG00000167774, ENSG00000278013, IP6K3, ENSG00000243491, ENSG00000273345, ELMO3, ILF3-DT, LHX2, MPDU1-AS1, CREBL2, AC080078.1, ENSG00000204685, PHGDH,
MMRN1, CENPS-CORT, CTSC, SLC17A6, LOC124904411, PTCD3, STIM1, C22orf23, KREMEN1, EFCAB7, CDPF1, CCDC83, HNRNPA2B1, KLHL40, DGKE, PLEKHA8, PGBD5, MYH7, AC079793.1, STARD5, RNF40, RN7SL688P, ADRB1, SYT11, SCN7A,
CHP1, POLDIP2, FYRD1, KIF15, RNU6-145P, AC009309.1, MRPL44, LINC02572, FTX, PPP2R1B, DIAPH1-AS1, ENSG00000281501, SLC37A3, HSD17B7, ESYT2, ZNF674-AS1, ANKRD42, MPLKIP, AC025257.1, SLC35B4, CMARR, CHRNA7, SPTLC1, SF3B5, SNORD43,
GTPBP1, POLD3, AL353803.4, PLRG1, ENSG00000283515, AC034187.1, RFWD3, CFAP99, POGLUT2, GALT, SATL1, ENSG00000225813, CENPQ, ASIC3, SMARCA5, Z94721.1, ACTR10, FOXD3-AS1, SGO1, SARS2, ENSG00000282897, FBXO7, PLAG1, PI4K2B, PPP2CA,
DSTYK, ENSG00000271119, IKBKB-DT, CDH7, PRAF2, USP21, DDX19B, CRYZ, PIN4, ADAP2, TMEM266, NMRK1, PHF8, DOCK6, CSK, MORN3, SIAH2, SEC61G, GNAI3, AC135178.4, SNX24, TNFRSF10B, AC084125.1, LDAH, ACTL6B,
ENSG00000235035, TRMU, NAE1, TNS2-AS1, NCOA4, MOGS, LOC101928796, AC145285.6, ZNF304, ATP7B, MED28-DT, MRPL41, SYNPO, LOC105370061, SLC12A2, ABHD6, PHLDA3, EEA1, RPS4XP16, ENSG00000253133, ZNF586, PDCD2, VPS18, ESR2, AC068205.2,
ENSG00000250939, SLC25A53, GFRA2, TNRC6A, G6PC3, YWHAG, AC131235.3, UBE2D1, MRPS15, MISFA, ELMOD1, EMX2OS, IFFO1, ENSG00000282206, AC004895.1, TEX48, TAOK1, EPG5, ENSG00000253771, ZNF174, HR, METTL26, AC012615.1, PTPN9, SEPTIN7P2,
ENSG00000259826, BCDIN3D-AS1, SLC16A10, RNVU1-6, ENSG00000280426, SLC1A2, HEATR5A-DT, MICAL2, AC134043.2, AC018653.1, RPL32, MNS1, ZFHX3-AS1, PIM1, ZNF784, MAP1S, NCK2, RBKS, GOLIM4, FLJ13224, HBM, AL358933.1, DSN1, HARS1, LOC646012,
RGP1, CMTM7, AC015522.1, ZNF519, LRIG3, NUDT16L1, WNT5A, AC239799.1, TSNARE1, ENSG00000224786, FAF1, CXXC5, ZNF3, LMBRD2, CTDP1, THUMPD3-AS1, KLHL11, SH2D6, ADSS2, LAMTOR1, ETAA1, RMP64, ENSG00000235237, FTCDNL1, NCBP1,
NCBP2AS2, LRR1, RPS6, TSR2, ENSG00000270761, PLPP7, SUPT6H, VASN, CAPNS1, IMPA1, FYTTD1, AL121578.3, LIG3, HCG20, ENSG00000279799, PTPN5, RPS16, WDR87, PIK3CD, ENSG00000228201, ENSG00000064489, BRCC3, ARHGEF26, ZNF761, ATF5,
DCP1B, GATA2, PPM1G, DUS1L, ABCA7, RBM12, RGL2, POU4F2, ZNF350, TBCB, SLC35H1, COL5A1, DNAL1, REPIN1, MESD, AC064801.1, PSAT1, ENSG00000244560, ENSG00000258017, DISP1, SRRD, ENSG00000100101, TENT5A, AMN1-AS1, AC090589.2,
ENSG00000177337, LINC01271, PPCDC, ACTN3, EXOSC6, SERINC5, OBSCN, RABAC1, FAN1, NME1, HIRA, LINC02724, TNIP2, RNU11, LINC01844, ACSS2, MTERF1, PPWD1, KCNIP2-AS1, SEMA3B, SRPK1, UBE2L5, MOSPD3, ENSG00000231808, CCDC28B,
SYF2, ZNF430, ATP5F1B, ENSG00000260565, ENSG00000203441, UBE2B, ARHGAP12, ENSG00000257155, GOLM1, RAP1A, MIR7-3, RNA5SP351, CCNDBP1, STXBP1, RARS1, ENSG00000260537, TTLL11, SNCB, OXSM, MCTS2, ENSG00000258957, RAF1, OCIAD2, VDR, PHRF1,
ZFAT, SNRPD2, ACAD11, MEPCE, CYP27C1, ENSG00000236514, ENSG00000261242, LINC02432, HCN3, ZDHHC9, CFAP298, ZNF106, KATNA1, IL6ST, PCGF3-AS2, MIR191, GPC4, DPF3, ZNF449, ERV3-1, SHLD2, RXRG, ELF3, HMGB3P22, SNX10,
IFT74-AS1, CIP2A, hsa-mir-423, KPTN, ENSG00000257135, GAREM1, ZNF234, POFUT1, ARRDC2, AC100778.1, AUP1, CDC42EP3, ZNF292, AC073314.1, MAP4K4, DBF4, MADD, GAMT, FAM81A, BANP, SAFB, LINC02863, ZNF655, RCOR3, PHC3,
ENSG00000267278, AASDH, ENSG00000181222, ATF7-NPFF, CBLB, CPSF1, NASP, SIDT2, SBNO2, COPS5, PSPC1, AC015712.7, PCDHB2, AP001619.1, TTLL9, B4GALT7, BRINP2, AFF1, ENSG00000258633, MGST2, SH3BP1, LINC01607, ENSG00000272663, TADA3, CCDC186,
AKT1S1, SCARNA2, ODAD2, MAP2K4, ENSG00000263435, ENSG00000215158, CDK15, ENSG00000256720, HNRNPC, RAB33B, HAGLR, PDP2, PNKD, NIP7, SCN1B, HDHD5, ASB2, TEX41, KCNC4, CEP250, VCPKMT, OBSL1, CDS2, ENSG00000274915, TSEN15,
PPIF, ANKIB1, ENSG00000279876, MED19, IRF1, SKIDA1, ENSG00000133961, KMT2C, NOP2, CCDC141, ENSG00000267173, AC136475.5, PLCD4, RAD51, AIDA, MATCAP2, ZSCAN31, MORN5, PIAS2, CSHL1, ENSG00000249846, ENSG00000188002, RBM42, PIGO, ZNF44,
HEG1, AC013480.1, PDCD6IPP2, ZNF767P, ENSG00000279865, ZBTB38, ROBO2, RFT1, MMP23B, ENSG00000204860, ENSG00000267325, MCRIP2, FZD6, CCDC146, PWWP3B, AC244453.2, RTKN, LSM1, WDFY3, EPHA2, SDC4, POFUT2, CPSF4, RNF123, SNRPC,
ERI3, MED28, RAB27A, ZNF773, DMAP1, RMDN3, SHLD1, CERS4, RNF26, ZBTB47, TUBA4A, AC095057.2, ENSG00000237786, ABCC5, KIF18A, NPEPPS, PABIR1, METRNL, GLUL, ENSG00000268186, MIR4733HG, MYC, BLZF1, ENSG00000248821, SLC25A27,
HIGD1A, ECI2-DT, FAM234B, RNU6-951P, CHTF8, AL162386.2, MCL1, ENSG00000225762, MTREX, MRM3, ENSG00000276528, SMAD7, TSPAN14, AC068051.1, GDAP2, ENSG00000228801, AC009403.2, RPS6KL1, THTPA, NOP58, NELFCD, AL121580.1, CPD, WASH3P, GLUD1P2,
WSB2, AC104662.2, PSPH, RCCD1, FBXL12, PDE4DIPP6, ZNF585B, ZNF660, ARHGAP15, FHIP1B, ISY1, MOSPD2, AC009570.1, ENSG00000233797, 5S_rRNA, ZBTB12, DTNB, SKAP2, LIAT1, ABT1, MED26, AK5, C1R, AGBL5, CCDC28A,
DST, RN7SL473P, AC136475.7, ABLIM1, TACC3, ENSG00000273137, GOLGA4-AS1, DIS3L2, LOC101928450, BYSL, CCDC22, FAS, MED20, POLR1HASP, CREB3L2, NAA20, CDV3, SLIRP, PEX39, AMIGO3, NOL10, SYT14, AOPEP, RNF43, GOLGA2P5,
TRIM16L, KIF7, CYP4V2, GARS1, ARVCF, LYSET, RHPN1, AL139412.1, WBP11, EGLN2, GDF9, ZNF511, U2AF2, ACTMAP, TBC1D8-AS1, RUSC2, S1PR1, VGLL3, ENSG00000249773, PCBP1, XPC, CENPV, RNASEK, ZBBX, CMC1,
SNAP23, KIF6, CFAP68, RAN, HOXB5, CKB, ENSG00000257489, PRPF4, ENSG00000258253, ZMYM4, ZNF706, FAIM2, SLC36A4, FADD, WDR13, MARCHF6-DT, ADCY1, ENSG00000233639, ADAM11, MEG3, ENSG00000213028, ZNF625, COLGALT1, ZNF827, CNNM4,
E2F3, TRNP1, NOL3, IFFO2, CDK3, CAMKMT, POP7, DENND4A, DAB2IP, MIR7845, ECPAS, ENSG00000159216, ATP13A4, GSTK1, TRMT44, PGBD2, ALDH3B1, BROX, ZWILCH, VPS53, RN7SL2, EYA1, ENSG00000266202, NUP188, RDH14,
OXA1L-DT, IL21R, CENPI, ST6GALNAC2, CAMK2A, TBC1D24, KNOP1, CWC25, AC068790.6, TAF15, POLR1F, RPGRIP1L, ZNF513, NUDC, PLAU, ORAI2, ENSG00000256248, BICD1, ENSG00000283321, STXBP3, AC104985.1, ENSG00000260430, DNAJC1, DKK2-AS2, ZNF324B,
RPAP2, ENDOG, AL138831.1, PARS2, LBX1, ENSG00000260411, AC020922.3, ZC3H12C, RETREG1, MYO7A, ERBB4, TJP1, ENSG00000275161, PPM1K-DT, GRID2, CALM1, RBM8A, AC013762.1, AC108025.1, ENSG00000180071, ENSG00000181135, AQP4, WDR73, KMT5B, ZNF875,
MYL12-AS1, RBM17, STMN3, MIR4646, EPC1-AS1, LANCL3, ATP6V1E2, ENSG00000280277, SCAND1, ENSG00000259347, ENSG00000145391, JAKMIP2-AS1, STT3B, AC007952.6, ARHGEF7, MPHOSPH6, MLF1-DT, ENSG00000215440, FAM227B, AL627230.4, FBXL14, AL161668.1, ENSG00000258168, CLDN15, SLC4A5,
ENSG00000203363, UXS1, ENSG00000237193, AL121672.3, ENSG00000267751, MAK, SNORD104, REXO5, COPG2, PLEKHA4, LOC102467226, RCN2, VPS9D1-AS1, ROGDI, CMKLR2, AC245014.1, TCEANC2, ZCWPW1, NRG1, EHHADH, ZNF785, LOC124902923, ENAH, DHX8, PBK,
EXOC6B, FAM86B3P, KLHL18, ADAR, POPDC3, ENSG00000226819, ENSG00000283151, MAP3K14, SS18L1, AC008897.2, TOR1B, SFPQ, FO704657.1, HMGCS1, MIR6507, CACNG2, ENSG00000255104, RSF1, TMEM203, SLC25A38, SYDE1, MED7, DDX59, CCDC159, RASSF5,
RNF138P2, ACAA2, RP9P, CLCN5, SPOCK2, PSEN1, AF131216.4, IL12B, ENSG00000259066, CTSH, CACNA2D1, SRSF10, SLC2A12, ASH2L, FAM184A, DPH2, ENSG00000248807, MIB1, BCL6B, CHIC1, BX255923.1, SDF2, ENSG00000234784, ENSG00000235021, CNTRL,
GINS4, PSMG3-AS1, ENSG00000274922, FBXL16, ENSG00000196951, LMO4, SEPHS1P6, HMGN5, NDUFS4, TMEM126B, PSMD4, ENSG00000253330, MBLAC2, WNK1, MIR4479, FBXO34, RAB2A, AC087292.1, MT-TT, ENSG00000231542, RELB, BLACAT1, MALAT1, PRAME-AS, LPAR4,
HOXC4, ALG9, PSMD3, DCBLD2, GIRGL, SLC7A7, AC098850.2, RASL11B, ANAPC11, ENSG00000270993, CORO1C, ZNF580, ENSG00000252139, AC008403.3, SNRPB2, TINAGL1, PRRC1, GTF3C2-AS2, SNRPA1-DT, XPO7, LINC02817, UCK1, PDLIM3, ZNF14, KIF3B,
SAT1, S100A10, ORC5, ZNF84, IARS1, FAM88B, FAM21EP, MIDN, PRKAR1B-AS2, PSEN2, CCP110, GDPD5, ENSG00000186940, ZNF771, RPS27A, TNC, NDUFA5, FAM86B1, TES, PNISR, TTC4, MICALL1, ENSG00000255050, CSPG4, UCN2,
LINC00689, MEF2D, YES1, Z82214.1, WDR82, DPP8, MYO1E, RPS15, ZSCAN32, PRNP, RPS2, GON4L, ENSG00000267340, LEPR, AP3D1, AC009560.1, ZSWIM1, VTI1A, AC004825.2, PSAP, MLLT3, ANKRD28, LIFR, RABL3, GTPBP4,
AP4E1, NOMO1, BMS1P4, CUL5, ARL2BP, GATAD2A, PLGRKT, PIGK, NAIF1, IRF9, TMEM107, RGS12, ABCA2, NDUFA12, ENSG00000253111, TMTC1, LIN52, CENPE, TNFRSF11B, KIAA1586, ISG15, PLCL2, DNAJB5, ZNF180, EIF2B1,
TBX18, ATG101, CCDC174, COL4A2, ANKRD53, AC106874.1, COMMD4, AC135050.4, TFAP2A, LBH, SLC14A2, NPPB, LINC01506, TGFBR2, TRIL, AC005625.1, ADI1, LETM1, ENSG00000164053, DCAKD, TIMM9, ZNF155, CMPK2, TNFRSF18, AC008735.2,
AC006058.3, PHIP, ZNF607, TRAPPC3, RBM12B, PHF1, CIBAR1-DT, RBM24, RPS6KA1, HYAL2, PYCR3, SLCO5A1-AS1, SH3TC1, DMKN, TBC1D12, KATNAL1, ANKRD9, MIR4634, CDK2AP2, ZNF273, MICAL3, EIF3K, SNF8, EBAG9, VKORC1,
ENSG00000261427, CD164, CXCL12, CLUL1, PPIG, SECISBP2L, SELENOOLP, C4BPB, ZNF285, ZNF343, TAF5, MRPS6, SIMC1, CD59, FAM237A, AC008875.1, ZNF684, RNF141, JAK2, ENSG00000154874, ENSG00000253390, AC127002.2, PDCD1, HABP4, ENSG00000279212,
HSP90AB1, RTN4R, PITPNA-AS1, ENTPD1-AS1, INTS1, MVK, ENSG00000228512, ATXN1, RNU4-44P, AC097372.1, DGLUCY, Z82244.2, ENTPD4, LINC00339, TCF7L1, AC068389.2, PALS2, PLEKHG4, NAA50, TIPE1, PLA2G15, GATA5, ABCF1, SLC29A3, BACH2,
B4GALT2, AC067960.1, TBKBP1, SMAGP, AC011456.1, ENSG00000256128, MACROD1, KCNH2, GABBR1, RUBCN, TTK, TMPRSS7, GNB2, MC3R, MRPS2, FILIP1, DNAJB11, RPLP0P2, NOP35P1, LOC124903852, BCL10, ENSG00000225329, ENSG00000233509, GUSBP11, FBXO45,
LOC107984948, ELP5, ENSG00000241146, ASL, ZBTB10, RPL26L1-AS1, NUP133, CLEC16A, DNM1, MID1IP1, CCDC149, SNX12, ENSG00000254854, BLOC1S1, TANC1, USE1, HPSE, BRDT, ENSG00000177822, UTP25, ZSCAN26, FOCAD-AS1, VWA5A, C4orf46, KIT,
LOC105371062, TYW1B, FAM43A, SP140L, SQLE, BCL2L11, CRTC2, ZFYVE16, TMEM39A, PSMD10, MIS12, LACTB2-AS1, ESM1, ENSG00000282718, ENSG00000229388, FBXL3, OLFML3, TFAM, ENSG00000228477, ENSG00000186047, NPTN-IT1, TMEM250, ZNF74, ENSG00000214439, RREB1,
TRAV8-6, GFRA1, ISOC2, SMNDC1, CEP126, LOC101927572, KCNJ4, HTR2A, TEAD1, LINC02389, ELOB, CKAP2-DT, ZNF41, ENSG00000279237, NOL8, NUP50-DT, LOC124903629, TBCK, ZC3HC1, RILP, FN3K, SOX6, PDGFD, AL353771.1, SUSD5,
SLC7A5P1, ENSG00000237436, KMT2E, LINC01010, RASA1, WIPF2, EEF1E1, SPACA6, PRPF31, COG1, ZMYND8, ACSS3, DYNC1I1, PEX11B, AP001178.1, AC009154.2, ADGRF3, TUBAP11, RPTOR, HSD11B1L, RN7SL178P, IKBKG, CLDN5, SDHAF3, OSBPL1A,
RPAP1, SCTR-AS1, STOX2, AC022778.1, NRXN1, SNORD25, ZNF680, DEDD, SLC25A37, YTHDC1, AC104564.3, BIVM, HSPB1, TRBV12-2, KLHDC3, SDHAP1, MED18, ZNF391, ACTC1, ENSG00000159712, SBK2, SIAE, PRPF3, LINC01886, NOA1,
VIPAS39, KDM6A, AL590483.2, AP002478.2, PPTC7, ELOVL1, ENSG00000213981, RRAGC, COA8, CDK20, RPL12P12, ATP5F1D, FNDC4, ENSG00000234323, ENSG00000256861, MIR193B, PCDHB16, DOK6, ENTREP3, PES1, ODC1, MYO6, SEC24B-AS1, ZNF132, LOC100506474,
MGAT4A, ENSG00000244879, BAIAP3, CADM1, ATOX1, CEP152, AL139424.1, HNRNPUL1, ENSG00000257221, FAM9B, DGKG, ENSG00000203761, LYPLAL1-DT, OSBP2, TYMS, ENSG00000256083, HOXC13, ENSG00000215002, AL022315.1, ENSG00000226644, SINHCAF, FEN1, ENSG00000263934, BUD13, IL34,
GTSE1-DT, LINC00857, FBH1, PROX1, ENSG00000233255, CDCA2, PUM3, FRAS1, OCLN, ZCRB1, ABRAXAS2, ENSG00000255267, AC073957.1, LUCAT1, ENSG00000283352, DHODH, PRKD2, ENSG00000245330, ZDHHC24, PCBP1-AS1, CFAP418, TP53INP2, CES2, PRKAB1, AKAP3,
EIF2AK4, COX11, GAS5, WWP1, UGP2, ROBO3, SMIM19, ZBTB20, TMSB15B, SLCO4A1-AS1, MIR3180-4, LHFPL4, MRPL22, SEMA4G, LOC100422399, LCORL, PPFIA3, PDE4DIP, PNMA2, LOC101927344, ISY1-RAB43, UBE2E2, HNRNPU, MALSU1, MMP25,
TACC1, LINC01322, FAM163B, MON1B, SPAG5, KRT17, ECD, WDR76, HLTF, AL137024.1, IGF2R, PGR, PARAIL, HSD17B11, STARD3NL, SMAD2, ENSG00000144455, TUBB3, TBC1D9B, SFMBT2, CPEB1, WARS2-AS1, ANP32B, PKIG, SCFD1,
RNH1, AANAT, PLBD2, MORF4L1, BMP1, PUDP, PPP6C, ANKRD11, FIS1, BICRA, UBXN8, SERTAD3, FP325332.1, ENSG00000274269, GRIA2, PXDN, RUNDC3B, KDM6B, ZNF772, ZNF8-DT, DNAI4, PLAGL2, PARG, MCCC1, NIPSNAP2,
BRIX1, C14orf39, AL109811.4, KRT10, CALR3, ZNF701, ENSG00000236208, ENSG00000176222, ENSG00000225506, ENSG00000269019, TULP3, PODN, AC009720.1, ZBTB11, AC016933.1, KIF23, DCAF5, PPP1R12A-AS1, SPIN2B, RANBP6, ENSG00000280155, BNC2, MAPK8IP2, AC093503.1, C11orf52,
ENSG00000254453, RNASE4, MFAP3, ZC3H11A, MMP11, ABCB9, ENSG00000283084, MYB, KLF16, FGF2, EOLA2, ENSG00000239969, AC093424.1, TOR1AIP2, CDCA3, WAC, RAPGEF2, ENSG00000256514, NDUFA7, S100A16, GABBR2, MIR1538, MIR320A, RNU6-565P, OST4,
ENSG00000258425, ENSG00000259580, ACTR3, MIR5091, INO80, TBCC, MT-ND3, UAP1, LRRC8A, PYCR1, ENSG00000251675, MRPL46, LRRC45, ENTPD6, AP004609.3, LINC02166, PRRG2, UST, CAMTA1, PTPN3, CREB3L4, RPS6KB2, AC007878.1, ELMO2, STARD9,
ZNF507, KCTD5, LAP3, PUS7L, DAPK1, PRANCR, PKIB, UNC13B, VPS26C, ENSG00000151327, MT-TL2, FAM193A, LRRC4, ENSG00000258924, RN7SL556P, FARP1, ENSG00000279362, YAE1-DT, IFRD1, CMTM4, AFP, DNAH7, ENSG00000258074, AC104623.1, MLX
